# P-type zinc transporter activity

Organism: Arabidopsis thaliana
Source: Gene Ontology annotations
Aspect: molecular function
Evidence codes: IBA biological aspect of ancestor; IDA direct assay; IEA electronic annotation

Enables the transfer of a solute or solutes from one side of a membrane to the other according to the reaction: ATP + H2O + Zn2+(in) = ADP + phosphate + Zn2+(out).

Genes annotated directly (3):
- HMA1 (heavy metal atpase 1): enables, IDA PMID:19207208; IEA; IBA
- HMA2 (heavy metal atpase 2): enables, IEA
- HMA4 (heavy metal atpase 4): enables, IEA

Identifier: GO:0016463
Synonyms: ATP phosphohydrolase (Zn2+-exporting); zinc-translocating P-type ATPase activity
Parent terms: is a zinc ion transmembrane transporter activity; is a P-type ion transporter activity; is a ATPase-coupled monoatomic cation transmembrane transporter activity
